Organism: Mus musculus
Source: DIANA-TarBase v9

Targets supported by HITS-CLIP (11):
- Plau (plasminogen activator, urokinase)
- Ctsd (cathepsin D)
- Srpk1 (serine/arginine-rich protein specific kinase 1)
- Carmil1 (capping protein regulator and myosin 1 linker 1)
- Tln1 (talin 1)
- Plagl2 (pleiomorphic adenoma gene-like 2)
- Zfp710 (zinc finger protein 710)
- Zfp511 (zinc finger protein 511)
- Safb (scaffold attachment factor B)
- Rrm1 (ribonucleotide reductase M1)
- Cwf19l2 (CWF19 like cell cycle control factor 2)

microRNA: mmu-miR-6516-5p
